Disease: osteoblastoma
Species: Danio rerio
Database: Alliance of Genome Resources disease annotations
Description: A bone benign neoplasm of the bone that is characterized by clinical and histological similarity to osteoid osteomas.
Identifier: DOID:0060098
Synonyms: giant osteoid osteoma; giant osteoid osteomas; osteoblastomas
Parent terms: is a bone benign neoplasm; is a Bone Tissue Neoplasms
Evidence codes: IEA electronic annotation

Associated genes (10):
- tuba1a (tubulin, alpha 1a): implicated via orthology, IEA based on TUB3 (Sce)
- tuba1b (tubulin, alpha 1b): implicated via orthology, IEA based on TUB3 (Sce)
- tuba2 (tubulin, alpha 2): implicated via orthology, IEA based on TUB3 (Sce)
- tuba4l (tubulin, alpha 4 like): implicated via orthology, IEA based on TUB3 (Sce)
- tuba5 (tubulin alpha 5): implicated via orthology, IEA based on TUB3 (Sce)
- tuba7l (tubulin, alpha 7 like): implicated via orthology, IEA based on TUB3 (Sce)
- tuba8l2 (tubulin, alpha 8 like 2): implicated via orthology, IEA based on TUB3 (Sce)
- tuba8l3 (tubulin, alpha 8 like 3): implicated via orthology, IEA based on TUB3 (Sce)
- tuba8l4 (tubulin, alpha 8 like 4): implicated via orthology, IEA based on TUB3 (Sce)
- tuba8l5 (tubulin, alpha 8 like 5): implicated via orthology, IEA based on TUB3 (Sce)
